# PD177791

Organism: Homo sapiens
Source: Probes & Drugs

Targets (5):
- MMP9 (matrix metallopeptidase 9): biochemical pActivity 4.78
- MMP13 (matrix metallopeptidase 13): biochemical pActivity 4.92
- MMP14 (matrix metallopeptidase 14): biochemical pActivity 4.4
- MMP2 (matrix metallopeptidase 2): biochemical pActivity 5.34
- MMP12 (matrix metallopeptidase 12): biochemical pActivity 6.28
